# PMC8995882-Table2.DOCX-0-ACVRL1 ACVRL1

Organism: Homo sapiens
Source: Enrichr library Rummagene kinases
Set type: gene sets mined from supplementary tables of open-access papers
Resource: https://rummagene.com/

Genes (21):
ADIPOQ, ANGPT1, CALR, AVP, AGT, C3, BMP7, ADRB2, AGTR1, APOH, C5, CALCA, BDNF, CASP3, ADM, AGTR2, ADRB1, ALB, AKT1, CAT, AGER

Study: PMC8995882
